Organism: Homo sapiens
Source: Harmonizome dataset GeneRIF Biological Term Annotations
Set type: biological term
Association: gene-biological term associations from literature-supported statements describing functions of genes
Measurement: association by literature curation

Genes (31):
AR ATF3 BMP7 CCN2 CYP11A1 CYP17A1 CYP1A1 DGKH DGKK ESR1 ESR2 FGF10 FGF8 FGFR2 FKBP4 HOXA13 HOXD13 HSD17B3 HSD3B2 MAMLD1 MAPK8 MAPK9 MID1 NR5A1 PIP
SRD5A1 SRD5A2 TMEM70 WT1 WTAP ZEB1

Gene set: hypospadias
A physical disorder characterized by an abnormally placed urethral opening on the underside of the penis or on the perineum. (Human Disease Ontology, DOID_10892)
